arachidonic acid metabolic process (GO:0019369)
Rattus norvegicus, miEAA, GO Annotations indirect mature

microRNAs (1):
- rno-miR-181a-5p
